deaminase activity
Drosophila melanogaster, Gene Ontology annotations

Catalysis of the removal of an amino group from a substrate, producing a substituted or nonsubstituted ammonia (NH4+/NH2R).

Identifier: GO:0019239
Parent terms: is a hydrolase activity, acting on carbon-nitrogen (but not peptide) bonds
Child terms with annotated genes: double-stranded RNA adenosine deaminase activity (2); adenosine deaminase activity (11); cytidine deaminase activity (3); dCMP deaminase activity (1); dihydropterin deaminase activity (1); glucosamine-6-phosphate deaminase activity (1); guanine deaminase activity (1); adenosine-phosphate deaminase activity (1); N6-methyl-AMP deaminase activity (1); 2-iminobutanoate/2-iminopropanoate deaminase activity (1)
Aspect: molecular function
Evidence codes: IBA biological aspect of ancestor; IEA electronic annotation

Genes annotated directly (1):
- UK114 (UK114): enables, IBA

Genes annotated directly: enables, IEA (8):
Ada, Adgf-A, Adgf-A2, Adgf-B, Adgf-C, Adgf-D, Adgf-E, AMPdeam

Further genes annotated to more specific terms (9):
Adar, Adat1, CG5292, CG6951, CG8349, CG8353, CG8360, DhpD, Oscillin
